# Intestinal Perforation

Organism: Homo sapiens
Source: DisGeNET, all sources
Class: Disease or Syndrome

Score 0.3 or more (3):
- IFNA2 (interferon alpha 2)
- NOS1 (nitric oxide synthase 1)
- NOS3 (nitric oxide synthase 3)

Score 0.1 to 0.3 (3):
- C1R (complement C1r)
- TYMP (thymidine phosphorylase)
- POLG (DNA polymerase gamma, catalytic subunit)

Score below 0.1, mostly text-mined (10):
ALB, CDX2, IL6, SELE, TRIM21, TLR4, USF2, ZIC3, SLCO3A1, NOD2

UMLS: C0021845
